amine transmembrane transporter activity
Gallus gallus, Gene Ontology annotations

Enables the transfer of amines, including polyamines, from one side of a membrane to the other. Amines are organic compounds that are weakly basic in character and contain an amino (-NH2) or substituted amino group.

Identifier: GO:0005275
Synonyms: amine/polyamine transmembrane transporter activity; amino acid-polyamine transmembrane transporter activity
Parent terms: is a transmembrane transporter activity
Child terms with annotated genes: methylammonium transmembrane transporter activity (2); ethanolamine transmembrane transporter activity (3)
Aspect: molecular function
Evidence codes: IEA electronic annotation

Genes annotated directly (1):
- DDO (D-aspartate oxidase): enables, IEA

Further genes annotated to more specific terms (5):
RHAG TATDN3 AQP8 SLC44A1 FLVCR2
